# PMC3035032__F3

Organism: Homo sapiens
Source: Harmonizome dataset PFOCR Pathway Figure Associations 2024
Set type: pathway
Association: protein-pathway associations extracted from figures in published literature
Measurement: association by literature curation

Simplified schematic illustrating molecular mechanisms of neurite regulation (Pathway Figure Optical Character Recognition, )

Genes (8):
CDC42 COBL FYN PSD PTEN RHO RHOH STAT3

Study: PMC3035032
Link: https://pfocr.wikipathways.org/figures/PMC3035032__F3.html
